SPI1 (Spi-1 proto-oncogene)
Homo sapiens, ChEA3 tissue library, muscle

Content: genes co-expressed with the factor in samples of this tissue

Co-expressed genes (300):
NCF2, FGR, NCF4, FGD3, ARHGAP30, S100A9, FYB1, HCK, JAML, CORO1A, ITGAM, TYROBP, PIK3R5, BIN2, LAPTM5, MNDA, CXCR1, LILRB2, CD53, NCF1, FCER1G, MYO1F, CXCR2, HCLS1, CYTH4,
SELL, PTPN6, IL10RA, HK3, WDFY4, TRPM2, LILRB3, APOBR, FCGR3B, MYO1G, S1PR4, ALOX5, NFAM1, SIRPB2, FOLR2, PSTPIP1, RASAL3, LCP1, PLEK, TAGAP, INPP5D, TNFRSF1B, LYZ, TLR8, IKZF1,
CD74, LCP2, SIGLEC9, NBEAL2, FCGR3A, AOAH, CSF1R, AIF1, TBXAS1, ADAM8, PTPRC, C1QC, LILRB5, FCGR2B, CST7, CSF3R, SIGLEC1, VNN2, GPR34, C1QB, FCN1, HLA-DRB1, DOCK2, CD300LB, GNA15,
GMFG, PEBP1P3, C1QA, GGTA1P, VSIG4, CD300LF, NCF1C, IL2RG, ITGAX, CEACAM3, CYBB, TLR1, ARHGAP27, TNFSF8, SORL1, NCF1B, CD4, STAB1, RNASE1, ARHGAP25, APOBEC3A, ITGAL, ITGB2, HAVCR2, RGS18,
PTAFR, CCR1, PIK3CG, ZAP70, RP11-848G14.5, DOCK8, ARHGAP9, MPEG1, SIGLEC5, CR1, ARRB2, PIK3AP1, NLRP3, DOK2, PRF1, GNLY, SLC25A37, TMC8, IRF8, SNCG, HLA-DRA, MXD1, GPR132, NCKAP1L, HLA-DMB,
AC008984.7, CLEC10A, HLA-DPB1, NRROS, SLA, CD300A, EVI2B, ZNF276, CD300E, FCGR2C, HLA-DPA1, STAT5A, ADGRG3, TUBB1, CD163, SLC11A1, RP11-470B22.1, TRAF3IP3, CCDC88B, RASGRP4, MS4A4A, MTND4LP12, GRAP2, GOLGA5P1, SERPINB1,
FPR1, CFP, SAMSN1, CXCR2P1, HDC, FPR3, CD5, NLRP6, LIPE, PHYKPL, OSM, MTND5P24, LILRA6, PLB1, CD86, FAM157A, VAV1, FPR2, MTND3P9, MTND6P11, PILRA, SEMA3G, DENND3, CLEC4D, RP11-1094M14.8,
CYTIP, CTD-3093B17.2, MTND4P22, MS4A6A, LIPN, CD93, MTCO2P5, NFKBID, SLED1, ARHGAP4, MTCO3P5, S100A8, ELL, ADCY4, IL18RAP, STEAP4, RP1-229K20.9, PDZD2, FGD5, MGAM, RP11-354B3.1, NPL, ABC7-481722F1.1, AQP7, IRF1,
SLCO2B1, RNASE6, ACSL1, C5AR1, HSH2D, CLEC5A, MARCO, PROK2, TLR2, ATG16L2, PARVG, S100A12, BTK, ARID5A, MTMR14, DEF6, NFATC2, FGD2, RASGEF1B, ACP5, TMEM37, BLVRB, KCNAB2, CHRDL1, NAMPT,
GIMAP4, HLA-DQB1, CCNG1P1, PPBP, AOC3, AQP9, WAS, SYK, PTPRE, SPATA20P1, MYH14, RP11-468E2.4, CTSS, YBX3, CLEC7A, TBC1D10C, SIGLEC7, PLVAP, RP1-229K20.8, TMEM255B, RP11-274J7.3, LGALS12, ABLIM2, NOSTRIN, TRARG1,
MS4A7, TREM1, MAP7D1, C16orf54, NOD2, ADAP2, RAD17P2, JAK3, MMP25, PLIN4, CD300C, NFE2, SH3GL1P3, CCL14, HAL, RBMS1P1, C5orf58, TREML5P, TIPE2, CD209, SEMA4A, LRRC25, IGSF6, CD14, DGAT2,
CCR2, RP11-117N2.2, EIF4EP1, CAST, SH3BP2, ELMO1, IRAK3, RP11-925D8.3, MTND5P32, RP11-344G13.2, IL1R2, RPL9P33, RP11-114M5.1, IFNK, ABTB1, SHANK3, STAT5B, GIMAP5, AMZ2P2, MTCYBP23, MKNK1, LY86, NLRC4, RP1-229K20.5, ADGRE1
